microRNA set: GO0015193 l proline transmembrane transporter activity
Species: Mus musculus
Database: miEAA, miRWalk GO mature

microRNAs (6):
- mmu-miR-136-5p
- mmu-miR-15a-5p
- mmu-miR-17-5p
- mmu-miR-19b-3p
- mmu-miR-26a-5p
- mmu-miR-297a-5p
